# nuclear RNA surveillance

Organism: Homo sapiens
Source: Gene Ontology annotations
Aspect: biological process
Evidence codes: IDA direct assay; IEA electronic annotation

A process that identifies and degrades defective or aberrant RNAs within the nucleus.

Genes annotated directly (2):
- WDR82 (WD repeat domain 82): involved in, IDA PMID:33913806; IEA
- ZC3H4 (zinc finger CCCH-type containing 4): involved in, IDA PMID:33913806; IEA

Further genes annotated to more specific terms (35):
- INTS3 (integrator complex subunit 3)
- EXOSC9 (exosome component 9)
- INTS2 (integrator complex subunit 2)
- DXO (decapping exoribonuclease)
- INTS7 (integrator complex subunit 7)
- XRN1 (5'-3' exoribonuclease 1)
- PPP2R1A (protein phosphatase 2 scaffold subunit Aalpha)
- RBX1 (ring-box 1)
- EXOSC5 (exosome component 5)
- EXOSC6 (exosome component 6)
- EXOSC3 (exosome component 3)
- INTS4 (integrator complex subunit 4)
- INTS14 (integrator complex subunit 14)
- INTS6 (integrator complex subunit 6)
- EXOSC7 (exosome component 7)
- INTS13 (integrator complex subunit 13)
- EXOSC10 (exosome component 10)
- INTS9 (integrator complex subunit 9)
- DIS3 (DIS3 exosome endoribonuclease and 3'-5' exoribonuclease)
- INTS5 (integrator complex subunit 5)
- SWT1 (SWT1 RNA endoribonuclease homolog)
- INTS11 (integrator complex subunit 11)
- INTS12 (integrator complex subunit 12)
- ARMC5 (armadillo repeat containing 5)
- INTS8 (integrator complex subunit 8)
- EXOSC2 (exosome component 2)
- EXOSC8 (exosome component 8)
- MAGOHB (mago homolog B, exon junction complex subunit)
- INTS1 (integrator complex subunit 1)
- INTS10 (integrator complex subunit 10)
- MAGOH (mago homolog, exon junction complex subunit)
- ZCCHC7 (zinc finger CCHC-type containing 7)
- EXOSC4 (exosome component 4)
- PPP2CA (protein phosphatase 2 catalytic subunit alpha)
- INTS15 (integrator complex subunit 15)

Identifier: GO:0071027
Synonyms: nuclear aberrant RNA catabolic process; nuclear RNA quality control
Parent terms: is a RNA surveillance
Child terms with annotated genes: nuclear mRNA surveillance (14); nuclear polyadenylation-dependent rRNA catabolic process (7); nuclear polyadenylation-dependent snoRNA catabolic process (2); nuclear polyadenylation-dependent snRNA catabolic process (2); TRAMP-dependent tRNA surveillance pathway (7); nuclear polyadenylation-dependent CUT catabolic process (2); antisense RNA transcript catabolic process (1); RNA polymerase II transcription initiation surveillance (19)
